microRNA set: GPI-linked ephrin receptor activity (GO:0005004)
Species: Mus musculus
Database: miEAA, GO Annotations indirect mature

microRNAs (43):
mmu-let-7b-5p, mmu-miR-142a-5p, mmu-miR-149-5p, mmu-miR-17-5p, mmu-miR-181a-5p, mmu-miR-1970, mmu-miR-218-5p, mmu-miR-27a-3p, mmu-miR-27b-3p, mmu-miR-30e-5p, mmu-miR-329-3p, mmu-miR-335-3p, mmu-miR-340-5p, mmu-miR-344d-3p, mmu-miR-344e-3p, mmu-miR-34b-5p, mmu-miR-362-3p, mmu-miR-410-3p, mmu-miR-466d-5p, mmu-miR-466f-3p, mmu-miR-466h-3p, mmu-miR-466i-3p, mmu-miR-466i-5p, mmu-miR-466k, mmu-miR-466l-3p,
mmu-miR-466l-5p, mmu-miR-466m-3p, mmu-miR-466o-3p, mmu-miR-466q, mmu-miR-467f, mmu-miR-599, mmu-miR-668-3p, mmu-miR-669c-3p, mmu-miR-672-5p, mmu-miR-673-5p, mmu-miR-6902-3p, mmu-miR-694, mmu-miR-7008-3p, mmu-miR-7026-3p, mmu-miR-743a-3p, mmu-miR-743b-3p, mmu-miR-7b-5p, mmu-miR-872-5p
